Organism: Mus musculus
Source: Alliance of Genome Resources curated wild-type expression
Aspect: anatomical structure
Further genes annotated only to more specific terms: 582

Genes expressed here (41):
- Rspo3 (R-spondin 3): (TS28, RNA in situ) PMID:37651925
- Lmo1 (LIM domain only 1): (TS26, RNA in situ) PMID:24952961
- Nr3c2 (nuclear receptor subfamily 3, group C, member 2): (TS28, RNA in situ) PMID:24952961
- Dux (double homeobox): (TS28, RNA in situ) PMID:17668377
- St18 (suppression of tumorigenicity 18): (TS26, RNA in situ) PMID:24214099
- Arfgef2 (ARF guanine nucleotide exchange factor 2): (TS28, RNA in situ) PMID:16320251
- Wfs1 (wolframin ER transmembrane glycoprotein): (TS26, RNA in situ) PMID:24694561
- Ccnd2 (cyclin D2): (TS28, immunohistochemistry) PMID:16627858
- Ptbp1 (polypyrimidine tract binding protein 1): (TS27, RNA in situ) PMID:11231079; (TS28, RNA in situ) PMID:11231079
- Mgat5b (mannoside acetylglucosaminyltransferase 5, isoenzyme B): (TS28, RNA in situ) PMID:22715095
- Ckap2l (cytoskeleton associated protein 2-like): (TS28, immunohistochemistry) PMID:24260314
- Cdh12 (cadherin 12): (TS28, RNA in situ) PMID:20723620
- Myt1l (myelin transcription factor 1-like): (TS26, RNA in situ) PMID:24214099
- Lgr4 (leucine-rich repeat-containing G protein-coupled receptor 4): (TS26, RNA in situ) PMID:37651925; (TS28, RNA in situ) PMID:37651925
- Rspo1 (R-spondin 1): (TS26, RNA in situ) PMID:37651925
- Plxna4 (plexin A4): (TS28, RNA in situ) PMID:12591607
- Gad1 (glutamate decarboxylase 1): (TS28, RNA in situ) PMID:25322942
- Lgr5 (leucine rich repeat containing G protein coupled receptor 5): (TS28, RNA in situ) PMID:37651925
- Drg1 (developmentally regulated GTP binding protein 1): (TS28, RNA in situ) PMID:1280421
- Nr6a1 (nuclear receptor subfamily 6, group A, member 1): (TS28, knock-in reporter) PMID:19164181
- Coro1c (coronin, actin binding protein 1C): (TS28, immunohistochemistry) PMID:15813925
- Adamts4 (ADAM metallopeptidase with thrombospondin type 1 motif 4): (TS28, knock-in reporter)
- Cdh22 (cadherin 22): (TS28, RNA in situ) PMID:20723620; (TS27, RNA in situ) PMID:20723620
- Tiam2 (T cell lymphoma invasion and metastasis 2): (TS26, RNA in situ) PMID:24952961; (TS28, RNA in situ) PMID:11900975
- Auts2 (autism susceptibility candidate 2): (TS26, RNA in situ) PMID:19948250; (TS28, RNA in situ) PMID:19948250; 1 more
- Nkx1-2 (NK1 homeobox 2): (TS28, RNA in situ) PMID:10681422
- Tbr1 (T-box brain transcription factor 1): (TS27, immunohistochemistry) PMID:19948250
- Robo1 (roundabout guidance receptor 1): (TS26, RNA in situ) PMID:24952961
- Neurog3 (neurogenin 3): (TS28, immunohistochemistry) PMID:20235092
- Lgr6 (leucine-rich repeat-containing G protein-coupled receptor 6): (TS28, RNA in situ) PMID:37651925
- Gpr19 (G protein-coupled receptor 19): (TS28, knock-in reporter)
- Emx2 (empty spiracles homeobox 2): (TS26, immunohistochemistry) PMID:9831645; (TS28, immunohistochemistry) PMID:9831645
- Syp (synaptophysin): (TS27, immunohistochemistry) PMID:22822464
- Mboat7 (membrane bound O-acyltransferase domain containing 7): (TS26, immunohistochemistry) PMID:23097495
- Dkk3 (dickkopf WNT signaling pathway inhibitor 3): (TS28, RNA in situ) PMID:15527894
- Gabra4 (gamma-aminobutyric acid type A receptor subunit alpha 4): (TS28, knock-in reporter)
- Ahi1 (Abelson helper integration site 1): (TS28, immunohistochemistry) PMID:18785627
- Trhde (TRH-degrading enzyme): (TS28, RNA in situ) PMID:16123981
- St8sia2 (ST8 alpha-N-acetyl-neuraminide alpha-2,8-sialyltransferase 2): (TS27, RNA in situ) PMID:9231707
- Rspo2 (R-spondin 2): (TS26, RNA in situ) PMID:37651925; (TS28, RNA in situ) PMID:37651925
- Kcnip1 (Kv channel-interacting protein 1): (TS28, RNA in situ) PMID:16112838

Structure: hippocampus region
Identifier: EMAPA:32772
Parent terms: part of hippocampus
Child terms with annotated genes: hippocampus CA1 (521); hippocampus CA2 (283); hippocampus CA3 (451); hippocampus CA4 (35)
